# Severe hemophilia A ORPHA:169802

Organism: Homo sapiens
Source: Enrichr library Orphanet Augmented 2021
Set type: genes associated with a disease
Resource: http://www.orphadata.org/

Genes (101):
CFH, NIPSNAP3B, WASHC3, KLF9, PEBP4, UBE2D4, PLIN1, MAP3K5, HADHB, SLC9A9, ARL6IP5, F8, MYOM1, RERGL, C6, ABCA10, HSDL2, RNF13, THRSP, PDK4, FXYD1, FMO4, ABCA6, FGF7, TXLNB,
BHMT2, ACSL1, COX6A2, C14orf180, ETFRF1, ZNF438, RANBP3L, CREBL2, MRC1, LOC100421166, MYOC, FCN3, CCPG1, HSD11B1, CPQ, GPIHBP1, APOL3, NRAP, MPC1, C1QB, NEK7, KAT2B, CTSO, FCN2, SYNPO2,
IGF1, ADH1B, COX7A1, ETFDH, PLA1A, MS4A4A, NKAPL, FTCDNL1, SPARCL1, ZNF25, CLEC14A, FOLR2, GGTA1P, LMBRD1, PRKAR1A, DDO, DPT, LYPLAL1, PLA2G5, KL, DCAF6, KLHDC1, ACADM, ECM2, CRYL1,
PER3, C1QC, CMYA5, ZMYND12, ADHFE1, LEPR, ALDH9A1, VWF, LYVE1, FHL5, CLEC3B, SCP2, PGM5, ADGRF5, RAMP3, FBXL17, ACSM5, PHYH, HJV, CCL14, DMGDH, FMO2, C1QA, MYOM2, FABP4,
VSIG4
